Organism: Rattus norvegicus
Source: Gene Ontology annotations
Aspect: molecular function
Evidence codes: IEA electronic annotation; ISO sequence orthology

Genes annotated directly (1):
- Pmch: enables, IEA; ISO

GO term: melanin-concentrating hormone activity
The action characteristic of melanin-concentrating hormone, a cyclic peptide hormone that, upon receptor binding, induces melanin aggregation in melanocytes, and is also involved in regulating food intake and energy balance in mammals.
Identifier: GO:0030354
Parent terms: is a hormone activity
